# Cnot3 (CCR4-NOT transcription complex, subunit 3)

Organism: Mus musculus
Source: TFLink, small- and large-scale evidence

Targets (2):
Myc Zfx
